threonine-tRNA ligase activity
Saccharomyces cerevisiae S288C, Gene Ontology annotations

Catalysis of the reaction: ATP + L-threonine + tRNA(Thr) = AMP + diphosphate + L-threonyl-tRNA(Thr).

Identifier: GO:0004829
Synonyms: threonyl-tRNA synthetase activity
Parent terms: is a aminoacyl-tRNA ligase activity
Aspect: molecular function
Evidence codes: IBA biological aspect of ancestor; IDA direct assay; IEA electronic annotation; IMP mutant phenotype

Genes annotated directly (2):
- MST1 (threonine--tRNA ligase MST1): enables, IDA PMID:21321019; IMP PMID:2999113; IEA; IBA
- THS1 (threonine--tRNA ligase THS1): enables, IDA PMID:8143729; IEA; IBA
